TG(18:2(9Z,12Z)/20:3n6/18:4(6Z,9Z,12Z,15Z))
Homo sapiens, Harmonizome dataset HMDB Metabolites of Enzymes

Link: http://www.hmdb.ca/metabolites/HMDB52675
Set type: metabolite
Association: protein-metabolite associations by manual literature curation
Measurement: association by literature curation

Genes (34):
- APOA1 (apolipoprotein A1)
- APOA4 (apolipoprotein A4)
- APOA5 (apolipoprotein A5)
- APOB (apolipoprotein B)
- APOC3 (apolipoprotein C3)
- APOE (apolipoprotein E)
- CD36 (CD36 molecule (CD36 blood group))
- CEL (carboxyl ester lipase)
- CES1 (carboxylesterase 1)
- CETP (cholesteryl ester transfer protein)
- CPT1A (carnitine palmitoyltransferase 1A)
- CPT1B (carnitine palmitoyltransferase 1B)
- CPT2 (carnitine palmitoyltransferase 2)
- DGAT1 (diacylglycerol O-acyltransferase 1)
- DGAT2 (diacylglycerol O-acyltransferase 2)
- LIPA (lipase A, lysosomal acid type)
- LIPC (lipase C, hepatic type)
- LIPE (lipase E, hormone sensitive type)
- LIPF (lipase F, gastric type)
- LIPG (lipase G, endothelial type)
- LPL (lipoprotein lipase)
- MGLL (monoglyceride lipase)
- MOGAT1 (monoacylglycerol O-acyltransferase 1)
- MOGAT2 (monoacylglycerol O-acyltransferase 2)
- MOGAT3 (monoacylglycerol O-acyltransferase 3)
- MTTP (microsomal triglyceride transfer protein)
- P4HB (prolyl 4-hydroxylase subunit beta)
- PLB1 (phospholipase B1)
- PNLIP (pancreatic lipase)
- PNLIPRP1 (pancreatic lipase related protein 1)
- PNLIPRP2 (pancreatic lipase related protein 2 (gene/pseudogene))
- PNPLA3 (patatin like domain 3, 1-acylglycerol-3-phosphate O-acyltransferase)
- PNPLA4 (patatin like domain 4, phospholipase and triacylglycerol lipase)
- SLC27A1 (solute carrier family 27 member 1)
